Compound: ODQ
Species: Homo sapiens
Database: Probes & Drugs

Targets (19):
- ALDH1A1 (aldehyde dehydrogenase 1 family member A1): biochemical pActivity 4.72
- ALOX12 (arachidonate 12-lipoxygenase, 12S type): biochemical pActivity 5.05
- APEX1 (apurinic/apyrimidinic endodeoxyribonuclease 1): biochemical pActivity 4.4
- CHRM1 (cholinergic receptor muscarinic 1): biochemical pActivity 7.45
- CYP1A2 (cytochrome P450 family 1 subfamily A member 2): biochemical pActivity 5.6
- CYP2C9 (cytochrome P450 family 2 subfamily C member 9): biochemical pActivity 4.4
- CYP3A4 (cytochrome P450 family 3 subfamily A member 4): biochemical pActivity 4.75
- GMNN (geminin DNA replication inhibitor): biochemical pActivity 4.45
- GUCY1A1 (guanylate cyclase 1 soluble subunit alpha 1): inhibitor; biochemical pActivity 7.5
- GUCY1A2 (guanylate cyclase 1 soluble subunit alpha 2): inhibitor
- GUCY1B1 (guanylate cyclase 1 soluble subunit beta 1): inhibitor; biochemical pActivity 7.5
- HIF1A (hypoxia inducible factor 1 subunit alpha): biochemical pActivity 4.9
- HPGD (15-hydroxyprostaglandin dehydrogenase): biochemical pActivity 4.53
- HSD17B10 (hydroxysteroid 17-beta dehydrogenase 10): biochemical pActivity 4.6
- KDM4E (lysine demethylase 4E): biochemical pActivity 4.55
- LEF: biochemical pActivity 5.1
- MAPT (microtubule associated protein tau): biochemical pActivity 4.85
- NFKB1 (nuclear factor kappa B subunit 1): biochemical pActivity 5.25
- SMN1 (survival of motor neuron 1, telomeric): biochemical pActivity 4.65
